Organism: Caenorhabditis elegans
Source: Alliance of Genome Resources disease annotations
Evidence codes: IEA electronic annotation

Associated genes (1):
- sro-1 (G-protein coupled receptors family 1 profile domain-containing protein): implicated via orthology, IEA based on Rho (Mmu)

Disease: congenital stationary night blindness autosomal dominant 1
A congenital stationary night blindness characterized by autosomal dominant inheritance that has material basis in mutations in the RHO gene on chromosome 3q22.1.
Identifier: DOID:0110862
Synonyms: CSNBAD1; rhodopsin-related congenital stationary night blindness
Parent terms: is a congenital stationary night blindness; is a autosomal dominant disease
